Organism: Homo sapiens
Source: Enrichr library DisGeNET
Set type: genes associated with a disease
Resource: https://www.disgenet.org

Genes (9):
ABCC8, ATP1A2, CACNA1A, HNF1A, HNF4A, KIF1A, SPR, THRA, ZNHIT3

Gene set: Drowsiness
